Organism: Mus musculus
Source: Alliance of Genome Resources disease annotations
Evidence codes: IEA electronic annotation

Associated genes (1):
- Nek1 (NIMA (never in mitosis gene a)-related expressed kinase 1): implicated via orthology, IEA based on NEK1 (Hsa)

Disease: short-rib thoracic dysplasia 6 with or without polydactyly
An asphyxiating thoracic dystrophy that has material basis in homozygous mutation in the NEK1 gene on chromosome 4q33.
Identifier: DOID:0110092
Synonyms: Majewski syndrome; polydactyly with neonatal chondrodystrophy, type 2; polydactyly with neonatal chondrodystrophy, type II; short rib-polydactyly syndrome, type II; short rib-polydactyly syndrome, type IIA; SRPS2A
Parent terms: is a asphyxiating thoracic dystrophy; is a autosomal recessive disease
